# MP_ABNORMAL_ADRENOCORTICAL_CELL_MORPHOLOGY

Organism: Mus musculus
Source: MSigDB 2026.2.Mm, Mammalian Phenotype Ontology

any structural anomaly of the steroid hormone-producing cells of the cortex of the adrenal gland

Members (9):
Pex13, Cyp11a1, Cyp11b2, Slc23a2, Nr3c1, Cyp27a1, Nnt, Drd2, Soat1

Exact source: MP:0008291
